Organism: Caenorhabditis elegans
Source: WormCat

Genes (39):
- aass-1 (Saccharopine dehydrogenase)
- alh-13 (Glutamate 5-kinase)
- asns-1 (Asparagine synthetase)
- asns-2 (Asparagine synthetase)
- B0228.7 (S-methyl-5'-thioadenosine phosphorylase)
- C27A7.5 (ANK_REP_REGION domain-containing protein;asparaginase)
- C32F10.8 (alanine transaminase)
- cysl-1 (Cysteine synthase 1)
- cysl-2 (Bifunctional L-3-cyanoalanine synthase/cysteine synthase)
- cyts-1 (Tryptophan synthase beta chain-like PALP domain-containing protein)
- ddo-3 (D-aspartate oxidase 3)
- F13B12.4 (Putative pyridoxal-phosphate dependent protein F13B12.4)
- F26H9.5 (putative phosphoserine aminotransferase)
- F58H1.3 (Enolase-phosphatase E1)
- F59A7.7 (Tryptophan synthase beta chain-like PALP domain-containing protein)
- gdh-1 (Glutamate dehydrogenase)
- gln-1 (glutamine synthetase)
- gln-2 (putative glutamine synthetase)
- gln-3 (Glutamine synthetase;glutamine synthetase)
- gln-5 (glutamine synthetase)
- gln-6 (glutamine synthetase)
- glna-1 (glutaminase)
- glna-2 (Putative glutaminase 2;glutaminase)
- glna-3 (Putative glutaminase 3)
- nkat-1 (Aminotransferase class I/classII large domain-containing protein)
- nkat-3 (Aminotransferase class I/classII large domain-containing protein)
- oatr-1 (putative ornithine aminotransferase, mitochondrial)
- pah-1 (Phenylalanine-4-hydroxylase)
- prdh-1 (Proline dehydrogenase 1, mitochondrial)
- pycr-1 (Pyrroline-5-carboxylate reductase)
- pycr-4 (Putative pyrroline-5-carboxylate reductase 4)
- R102.4 (Aromatic amino acid beta-eliminating lyase/threonine aldolase domain-containing protein;Beta_elim_lyase domain-containing protein)
- serr-1 (Serine racemase)
- T01D1.4 (1,2-dihydroxy-3-keto-5-methylthiopentene dioxygenase homolog;putative inactive acireductone dioxygenase 1)
- tasp-1 (TASPase homolog)
- W07E11.1 (glutamate synthase (NADH))
- Y44A6D.5 (Branched-chain-amino-acid aminotransferase)
- Y62E10A.13 (Phosphoserine phosphatase)
- ZC373.5 (putative methylthioribulose-1-phosphate dehydratase)

Category: Metabolism: amino acid: synthesis
